Gene list: Fetal Growth Retardation
Species: Homo sapiens
Database: Harmonizome dataset HuGE Navigator Gene-Phenotype Associations
Description: slow or limited development during the fetal period (sensu Mus: from E14 through birth) (Mammalian Phenotype Ontology, MP_0004201)
Set type: phenotype
Association: gene-phenotype associations by automated GWAS curation
Measurement: genetic association by text-mining

Genes (57):
- ADH1B (alcohol dehydrogenase 1B (class I), beta polypeptide)
- FABP2 (fatty acid binding protein 2)
- AGER (advanced glycosylation end-product specific receptor)
- NQO1 (NAD(P)H quinone dehydrogenase 1)
- COMT (catechol-O-methyltransferase)
- IGF1R (insulin like growth factor 1 receptor)
- STOX1 (storkhead box 1)
- VDR (vitamin D receptor)
- CYP2A6 (cytochrome P450 family 2 subfamily A member 6)
- FAS (Fas cell surface death receptor)
- THBD (thrombomodulin)
- MBL2 (mannose binding lectin 2)
- MTHFR (methylenetetrahydrofolate reductase)
- ACP1 (acid phosphatase 1)
- PON1 (paraoxonase 1)
- MMP9 (matrix metallopeptidase 9)
- MTHFD1 (methylenetetrahydrofolate dehydrogenase, cyclohydrolase and formyltetrahydrofolate synthetase 1)
- CYP17A1 (cytochrome P450 family 17 subfamily A member 1)
- FLT1 (fms related receptor tyrosine kinase 1)
- APOB (apolipoprotein B)
- F13A1 (coagulation factor XIII A chain)
- ANXA5 (annexin A5)
- ACE (angiotensin I converting enzyme)
- APOE (apolipoprotein E)
- CYP1A1 (cytochrome P450 family 1 subfamily A member 1)
- AK1 (adenylate kinase 1)
- CYP2E1 (cytochrome P450 family 2 subfamily E member 1)
- IGF1 (insulin like growth factor 1)
- MTR (5-methyltetrahydrofolate-homocysteine methyltransferase)
- GLO1 (glyoxalase I)
- F5 (coagulation factor V)
- NOS3 (nitric oxide synthase 3)
- AR (androgen receptor)
- F2 (coagulation factor II, thrombin)
- GSTT1 (glutathione S-transferase theta 1)
- EGF (epidermal growth factor)
- GSTP1 (glutathione S-transferase pi 1)
- TNF (tumor necrosis factor)
- LRP8 (LDL receptor related protein 8)
- CHRNA3 (cholinergic receptor nicotinic alpha 3 subunit)
- IL6 (interleukin 6)
- ITGB3 (integrin subunit beta 3)
- JAK2 (Janus kinase 2)
- SOD3 (superoxide dismutase 3)
- GNAS (GNAS complex locus)
- PTGS2 (prostaglandin-endoperoxide synthase 2)
- GSTM1 (glutathione S-transferase mu 1)
- AGT (angiotensinogen)
- FGB (fibrinogen beta chain)
- SERPINE1 (serpin family E member 1)
- IGFBP3 (insulin like growth factor binding protein 3)
- GCK (glucokinase)
- MTRR (5-methyltetrahydrofolate-homocysteine methyltransferase reductase)
- MMP2 (matrix metallopeptidase 2)
- PIGF (phosphatidylinositol glycan anchor biosynthesis class F)
- F8 (coagulation factor VIII)
- CYP2D6 (cytochrome P450 family 2 subfamily D member 6 (gene/pseudogene))
